Disease: Idiopathic aplastic anemia
Species: Homo sapiens
Database: Orphanet rare diseases and associated genes
Identifier: ORPHA:88
Parent terms: is a Rare acquired aplastic anemia

Associated genes (5):
- IFNG (interferon gamma): major susceptibility factor, PMID:15327519
- PRF1 (perforin 1): major susceptibility factor, PMID:17311987
- SBDS (SBDS ribosome maturation factor): major susceptibility factor, PMID:17478638
- TERC (telomerase RNA component): major susceptibility factor, PMID:12090986
- TERT (telomerase reverse transcriptase): major susceptibility factor, PMID:16627250 PMID:16990594
